# down 50nM dasatinib vs ctrl K562 (Human) [19651622]

Organism: Homo sapiens
Source: Enrichr library SILAC Phosphoproteomics
Set type: proteins whose phosphorylation changes after a perturbation
Resource: http://amp.pharm.mssm.edu/lib/keacommandline.jsp

Genes (451):
PLCG1, XRN2, DDX20, GATAD2A, PGRMC1, RER1, RBM10, RRAGC, MYC, NELFA, TBC1D10B, SMARCA4, SH2B3, ASAP1, SLC4A7, CAMSAP1, JPT1, DCAF1, PRKCB, CHD3, RBMY1A1, ZC3H18-DT, ARAP1, LARP1, MAP1A,
CHD4, HDAC1, NUMA1, TJP1, EBNA1BP2, RAD9A, SAMSN1, MAP1S, ZCRB1, GAB2, EZH2, PABIR1, TOMM22, DDX47, PNN, PAK2, OSBPL8, ACIN1, SSBP4, KIF4A, GTF3C2, ARID3A, ATF2, MAP3K2, TAL1,
ADD3, ATF7IP2, PCM1, RTN4, GOLGA4, PAXIP1, SMARCC2, TRRAP, SMG1, EML4, MAPK3, MED24, TPR, YJU2, EIF2A, DUT, USP24, SIPA1, EIF4B, NMD3, CBFA2T3, CARHSP1, FNIP1, MDC1, NCOR1,
NIBAN2, TCF12, DYNC1LI1, DTL, PFAS, RBM12B, LCP1, DHX29, BCL9L, TTF1, TSR3, HMGA1, UNG, SPICE1, IGF2BP2, LCP2, ZNF592, NCOR2, L3MBTL2, PAK1, SF3B1, ARID1A, SNW1, F2RL3, LMNB1,
BCLAF1, TANC2, MRTFA, JUNB, USP42, SNIP1, ZNF106, NUCKS1, AKAP11, LMNA, TMPO, GBF1, ARMC10, CCDC88C, G3BP2, WEE1, MICALL2, SGTA, EHBP1L1, SAMD1, NAF1, ESYT2, PHRF1, ELAC2, VIRMA,
EIF4EBP1, BABAM1, ATAD2, SCML2, BCL7C, SUB1, ZYX, TNKS2, NUFIP2, PRKAR2A, KDM1A, CHAF1B, SNX2, TRAPPC8, ZNRF2, TOP2B, NCOA5, WDR4, PPP4R1, CNOT4, LIG3, RSRC2, ZNF768, NFATC2IP, C10orf71,
RAPGEF6, SRCAP, TNIK, WAC, MRTFB, POGZ, QSER1, OGA, ZC3HC1, AHNAK, MAP7D1, SRRM1, NUP58, NOP58, ZC3H13, SPRY4, CAP1, PPP1R14A, H1-2, SCAMP3, ATXN2L, GPAT3, SPEN, ZC3H18, RSF1,
ARHGAP6, ZC3H4, PARG, RANBP9, RABL6, ARHGEF2, TOR1AIP2, RBM15, LYN, BRD2, ABCF1, SUDS3, MAPK1, EPS15, DIDO1, RPL13, PAXX, SPAG7, PFKFB1, TRPS1, EHMT2, JMJD1C, ZDHHC5, KMT2D, SON,
CCNL1, TNK1, NUP98, NUP153, ATP2B1, LSM14A, HECW2, MCM3, ZFP91, SCAF1, CHAMP1, PABIR2, CLK3, EIF4G1, WDR33, UBAP2L, SRP72, PRRC2A, XRCC1, C9orf78, PXN, ERMAP, GOLGA5, NAB2, GTPBP1,
PTPN12, NDRG3, MAPT, CCDC86, STK11IP, RCSD1, GTF3C1, STK26, SMARCC1, WDR44, RMDN3, NFIC, POP1, AKT1S1, TBC1D14, ABCC4, HSPB1, MEF2C, CHAF1A, PNKP, SRSF2, MTFR1, HEPH, SSRP1, KANSL1,
RPS6KA3, ZMYND8, LARP4B, ACLY, SRSF9, TAGLN2, PAK4, RB1, SAAL1, ZBTB21, WNK4, LARP7, OXSR1, CCDC61, NBEAL2, CD2AP, PABPN1, KDM2B, IRS2, REPS1, VIM, NKAP, ILF3, CSF1, NCBP3,
PRMT5, AFDN, CNOT12, WNK1, MTOR, CENPC, SYMPK, STEAP3, EPRS1, MECP2, LENG1, PRCC, RET, PTTG2, RPAP2, SHC1, PSMD2, RAF1, RAVER1, GPALPP1, LARP4, EPPK1, RREB1, TOMM70, DKC1,
RAD23B, NUP214, ADAM9, IWS1, KPNA2, PTTG1, CCDC9, TRIM24, RRM2, PCBP1, CENPA, CHD8, BUB1, SPTBN1, RABEP1, HSF1, NUP188, RALBP1, TJP2, RPUSD2, DDX41, NOP2, GIGYF2, ANXA2, MAP1B,
VEGFA, SZRD1, SRRM2, ANKRD17, MYBBP1A, LSR, TOR1AIP1, CTTN, ARFIP1, ZMYM3, PPIL4, CCDC6, PRP4K, PPIG, SPINDOC, DENND4C, BAIAP2L1, PNISR, TP53BP2, HTATSF1, NFIL3, MYO18A, ZNF687, SPAG9, SF1,
ILKAP, ODAD4, TSC22D4, SMC4, EME1, PATL1, PPIP5K2, KMT2A, SART1, TRAFD1, PFKFB3, DCAF6, PDAP1, RBM33, POLR3E, MPHOSPH8, TOP2A, STMN1, GPATCH8, PLEC, RPRD2, ZFP36L2, POLR2A, CDC42EP4, EI24,
ADD2, CHD7, NUP35, PNPLA2, DDX60, TXLNA, ABL1, EIF3G, CIC, PITX1, CACNA1D, CEP170, EPS15L1, ANKRD13D, KIAA1143, NUP50, FLJ31958, NDE1, RALGAPA1, VPS51, FASN, EHBP1, PML, TSLIG2, REPIN1,
PLD1, TP53BP1, TASOR, LIMA1, CDK12, NOLC1, MAP3K4, WASHC2A, AMPD2, CEP43, PWP1, MAP4K4, ATG16L1, WRAP53, FOXK2, C1orf35, ZZZ3, RANBP2, INCENP, TACC1, TNRC6A, RAB3GAP1, MARCKS, RBM6, YES1,
CRTC2, ZFYVE16, MYB, JPT2, CAPRIN1, STIM1, ZCCHC8, CCAR2, RUNX1, SUPT16H, CCNK, LOC653264, KANSL2, OTUD5, EPB41L2, BCR, PROSER2, DOCK11, TNFRSF17, YRDC, SAFB2, RFX1, BUD13, NHERF1, CHERP,
SRSF6

Study: PMID:19651622
